# polyamine biosynthetic process

Organism: Sus scrofa
Source: Gene Ontology annotations
Aspect: biological process
Evidence codes: IEA electronic annotation; ISS sequence or structural similarity

The chemical reactions and pathways resulting in the formation of polyamines, any organic compound containing two or more amino groups.

Genes annotated directly (1):
- SAT1 (spermidine/spermine N1-acetyltransferase 1): involved in, ISS; IEA

Genes annotated directly: involved in, IEA (6):
- SMS (spermine synthase)
- AZIN1 (antizyme inhibitor 1)
- AZIN2 (antizyme inhibitor 2)
- ODC1 (ornithine decarboxylase 1)
- LOC100520618 (ornithine decarboxylase)
- SRM (spermidine synthase)

Shown not to apply (1):
- SAT2 (spermidine/spermine N1-acetyltransferase family member 2): involved in, ISS

Further genes annotated to more specific terms (3):
AMD1, PAOX, A0A8W4FIZ9

Identifier: GO:0006596
Synonyms: polyamine anabolism; polyamine biosynthesis; polyamine formation; polyamine synthesis
Parent terms: is a polyamine metabolic process; is a biogenic amine biosynthetic process
Child terms with annotated genes: spermine biosynthetic process (3); spermidine biosynthetic process (3); putrescine biosynthetic process (3)
